# congenital disorder of glycosylation type IIr

Organism: Drosophila melanogaster
Source: Alliance of Genome Resources disease annotations
Evidence codes: IEA electronic annotation

A congenital disorder of glycosylation type II that is characterized by infantile onset of liver failure, recurrent infections due to hypogammaglobulinemia, and cutis laxa and that has material basis in hemizygous mutation in the ATP6AP2 gene on chromosome Xp11.

Associated genes (1):
- ATP6AP2 (ATPase H+ transporting accessory protein 2): implicated via orthology, IEA based on ATP6AP2 (Hsa)

Identifier: DOID:0051048
Synonyms: CDG2R; CDG IIr; CDGIIR
Parent terms: is a congenital disorder of glycosylation type II; is a X-linked recessive disease
